excess plasma membrane present
Schizosaccharomyces pombe, PomBase single-locus phenotype annotations

A physical cellular phenotype observed in the vegetative growth phase of the life cycle in which cells contain more plasma membrane than normal. Excess plasma membrane may appear as bubble-like structures inside the cell, and may be concentrated in the mating projection during conjugation.

Identifier: FYPO:0003136
Synonyms: excess plasma membrane present during vegetative growth
Parent terms: is a abnormal plasma membrane during vegetative growth

Genes whose perturbation gives this phenotype (3):
- dni1 (tetraspan protein, claudin Dni1): dni1delta (deletion, microscopy) PMID:19627505
- end4 (clathrin adaptor End4): end4-507 (amino_acid_mutation, Not assayed or wild type, microscopy) PMID:19366728
- spo14 (GDP/GTP exchange factor Spo14): spo14-7 (amino_acid_mutation, Not assayed or wild type, microscopy) PMID:12631727
